# TWIST1 (twist family bHLH transcription factor 1)

Organism: Homo sapiens
Source: LncTarD

Positively regulated targets (2):
- DUXAP9 (double homeobox A pseudogene 9): Non-small cell lung cancer, transcriptional regulation, tumorigenesis(+); PMID 30240003
- GAS1RR (GAS1 adjacent regulatory RNA): Breast cancer, transcriptional regulation, Hedgehog signaling pathway(+); PMID 26418365
